Organism: Homo sapiens
Source: MSigDB 2026.2.Hs, GO biological process

Members (54):
FPR2 PSEN1 AZU1 MMP8 IFNGR2 AIF1 IL1R1 IL10RA CST7 C5AR1 C1QA TYROBP CNTF SPHK1 IFNG GRN PTPRC MIR181B1 NR1D1 IFNGR1 ITGAM TLR6 APP LRP1 TLR9
IL33 JAK2 AGER CCL3 IL1RAP TNFRSF1A IL6 TLR1 CX3CL1 CX3CR1 STAP1 ITGB2 MAPT TAFA3 SYT11 SNCA IL1B IL10 ADORA2A TTBK1 IL13 TREM2 MIR142 TNF LDLR
MIR181C LRRK2 CLU CALHM2

Set: GOBP_GLIAL_CELL_ACTIVATION
glial cell activation
Exact source: GO:0061900
